# positive regulation of macrophage derived foam cell differentiation (GO:0010744)

Organism: Homo sapiens
Source: miEAA, GO Annotations mature

microRNAs (1):
- hsa-miR-185-5p
